T cell, Undefined, Solid tumor
Homo sapiens, CellMarker 2.0

Cell Ontology: CL:0000084
Papers: CAR T Cells for Solid Tumors: New Strategies for Finding, Infiltrating, and Surviving in the Tumor Microenvironment. Frontiers in immunology 2019 (PMID 30804938)
Tissue: Undefined
Condition: Solid tumor

Marker genes (1):
- CD3: review (PMID 30804938)
